Organism: Homo sapiens
Source: UniBind robust binding sites (part 3 of 5)
Method: ChIP-seq peaks with a well-placed motif match, within 1000 bases of a transcription start site; from most of the collection's experiments

Genes with a site, most supported first, continued:
OGFOD3, CYBC1, AC132938.6, RAB40B, ENSG00000289945, TYMS, ENSG00000176912, AP001178.1, ENOSF1, ENSG00000266575, AP005262.2, TGIF1, ARHGAP28, ENSG00000266441, LINC00668, ANKRD12, NDUFV2-AS1, VAPA, LINC01254, GNAL, AP005137.2, AFG3L2, CEP76, PSMG2, PTPN2,
ENSG00000266969, ESCO1, RMC1, SS18, RNF138, ENSG00000265008, MAPRE2, ZNF24, INO80C, ENSG00000267140, ENSG00000289891, TPGS2, KIAA1328, PIK3C3, SMAD7, MBD1, CXXC1, ME2, ELAC1, ENSG00000267699, MBD2, TCF4, LOC105372126, SEC11C, PMAIP1,
TMX3, PTGR3, TSHZ1, ZNF236, ZNF236-DT, AC134978.1, ATP9B, ENSG00000279397, ENSG00000282339, ENSG00000282508, MIER2, MADCAM1, CDC34, ENSG00000267751, ENSG00000267036, POLRMT, FGF22, RNF126, PTBP1, KISS1R, ARHGAP45, SBNO2, MIDN, FAM174C, GAMT,
RPS15, REEP6, PCSK4, AC027307.1, MEX3D, MBD3, AC012615.1, ABHD17A, CSNK1G2, MKNK2, PLEKHJ1, SF3A2, MIR6789, OAZ1, ENSG00000273734, ZNF554, HMG20B, PIP5K1C, MAP2K2, SIRT6, ANKRD24, STAP2, PLIN5, PLIN3, RPL36,
HSD11B1L, MICOS13, ENSG00000289543, MLLT1, TNFSF14, AC008760.2, SH2D3A, INSR, PNPLA6, AC010336.3, ELAVL1, ENSG00000289255, AC022146.2, ENSG00000167774, RPS28, NDUFA7, ADAMTS10, ZNF558, MBD3L1, AC008734.2, ZNF317, ZNF561, ZNF561-AS1, ENSG00000196605, FBXL12,
COL5A3, PPAN, PPAN-P2RY11, EIF3G, DNMT1, ICAM1, ICAM3, TYK2, CDC37, MIR1181, DNM2, MIR638, CARM1, SMARCA4, PLPPR2, PRKCSH, ODAD3, ELAVL3, ELOF1, ZNF627, ZNF20, ZNF44, ZNF799, ENSG00000268744, GET3,
AC018761.3, RNASEH2A, GCDH, MRI1, C19orf53, AC008686.1, PRKACA, ADGRE5, DNAJB1, TECR, MIR639, AKAP8, ENSG00000289330, SLC35E1, LOC105372295, AC008764.7, TMEM38A, SMIM7, ENSG00000268790, SIN3B, F2RL3, NR2F6, MRPL34, DDA1, COLGALT1,
B3GNT3, ENSG00000273654, IFI30, PDE4C, LSM4, KXD1, CRTC1, ENSG00000288837, ZNF626, ZNF429, ERVE-5, POP4, C19orf12, ENSG00000289030, CCNE1, ANKRD27, RGS9BP, CEP89, FAAP24, PEPD, KCTD15, UBA2, LOC124904695, GRAMD1A, ENSG00000269303,
HPN, ENSG00000289845, TMEM147, TMEM147-AS1, ENSG00000226510, KMT2B, IGFLR1, AC092295.1, ZNF260, ZNF567, ENSG00000225975, ZNF420, AC010632.1, ZNF383, ZNF570, ZNF569, ZNF540, ZNF571, SIPA1L3, WDR87, ACTN4, ECH1, AC010605.1, LRFN1, SUPT5H,
FBL, NUMBL, RAB4B, ENSG00000171570, EGLN2, ENSG00000237118, HNRNPUL1, CCDC97, LOC105372401, DMAC2, RPS19, ENSG00000268643, CIC, PAFAH1B3, PRR19, ENSG00000230558, PSG6, ZNF576, IRGQ, SRRM5, SMG9, KCNN4, ZNF283, ZNF234, ENSG00000289428,
ZNF180, ZNF296, GEMIN7, ERCC1, RTN2, PPM1N, OPA3, EML2, QPCTL, SNRPD2, ENSG00000279407, DMWD, SYMPK, ENSG00000269151, SLC1A5, AC008622.2, HNRNPMP2, SAE1, LOC124904731, INAFM1, DHX34, ENSG00000288827, MEIS3, ODAD1, LMTK3,
SPHK2, RPL18, MAMSTR, GYS1, RUVBL2, LIN7B, HRC, FLT3LG, ENSG00000273189, RPL13A, RPS11, SNORD35B, PRR12, RRAS, BCL2L12, IRF3, ZNF473CR, ZNF473-AS1, JOSD2, KLKP1, KLK8, ENSG00000269403, ENSG00000269181, HAS1, ZNF841,
ZNF83, ZNF525, ZNF813, PRKCG, ENSG00000276206, LENG1, MBOAT7, TSEN34, ENSG00000224579, LENG9, RDH13, ENSG00000267110, ENSG00000279063, ZNF580, EPN1, AC008735.2, ENSG00000279959, ZNF583, ZNF547, TRAPPC2B, ENSG00000268133, ZNF544, ENSG00000283515, ZSCAN22, LOC105372480,
ZBTB45, ENSG00000267858, MZF1, RPL23AP79, EIPR1, TRAPPC12, ADI1, LOC124907725, ENSG00000236008, KIDINS220, AC093904.1, YWHAQ, TAF1B, PDIA6, SLC66A3, NTSR2, MIR3681HG, ENSG00000290030, SMC6, GEN1, LAPTM4A, ENSG00000223734, AC012506.2, CENPO, PTRHD1,
ADCY3, DNMT3A, KIF3C, RAB10, CENPA, TMEM214, KHK, MPV17, ZNF512, ENSG00000259080, SUPT7L, SLC4A1AP, LCLAT1, DPY30, ENSG00000288937, LINC02613, SOS1, EML4, AC010883.3, ZFP36L2, LINC01126, PREPL, CAMKMT, RHOQ, ATP6V1E2,
TTC7A, MCFD2, MSH6, PPP1R21, ENSG00000272663, ACYP2, ENSG00000289065, EML6, RTN4, MTIF2, USP34, USP34-DT, XPO1, LOC107985767, ENSG00000289855, FAM161A, ENSG00000289247, CCT4, COMMD1, EHBP1, AFTPH, ENSG00000260101, SLC1A4, RAB1A, LOC105369167,
MEIS1, ANXA4, GMCL1, C2orf42, FBXO41, DUSP11, STAMBP, AC073046.1, BOLA3, BOLA3-DT, PCGF1, AUP1, TMSB10, USP39, POLR1A, PTCD3, KDM3A, CHMP3, EIF2AK3-DT, ENSG00000291176, STARD7, ENSG00000204685, CNNM3, ENSG00000289135, ACTR1B,
LOC124900516, REV1, CNOT11, RNF149, MIR5696, MAP4K4, SLC9A2, MRPS9, MRPS9-AS2, TSLIG2, ENSG00000272994, AC017002.6, SLC20A1, ENSG00000237753, ZNG1B, CCDC93, ENSG00000279227, STEAP3, TMEM185B, RALB, CLASP1, NIFK-AS1, MAP3K2, MAP3K2-DT, SMPD4,
MZT2B, PLEKHB2, R3HDM1, ZRANB3, MCM6, QTMAN, ORC4, MBD5, RBM43, NMI, ARL6IP6, PRPF40A, AC074099.1, NR4A2, WDSUB1, PSMD14, PSMD14-DT, NOSTRIN, PHOSPHO2, CFAP210, UBR3, GAD1, AC007405.2, GPR155, ENSG00000226853,
CHROMR, PRKRA, PJVK, ZC3H15, GULP1, OSGEPL1, OSGEPL1-AS1, PMS1, ORMDL1, NAB1, AC006460.2, DNAH7, CCDC150, ENSG00000282836, COQ10B, C2orf69, LOC101927687, TYW5, MAIP1, KCTD18, SGO2, BZW1, BZW1-AS1, CLK1, CASP8,
ICA1L, NBEAL1, ABI2, AC080075.1, FASTKD2, MDH1B, CREB1, ENSG00000223725, METTL21A, IDH1-AS1, BARD1, SNHG31, MARCHF4, ARPC2, LOC124906119, CNPPD1, RETREG2, ZFAND2B, TUBA4A, TUBA4B, RESP18, INHA, OBSL1, FAM124B, CUL3,
SP100, LINC00471, GIGYF2, ATG16L1, LRRFIP1, ESPNL, LINC02610, AC012485.1, PPP1R7, PASK, SEPTIN2, FARP2, PDCD1, C20orf96, RBCK1, SCRT2, ENSG00000270299, PSMF1, AL110114.1, SNPH, NSFL1C, STK35, IDH3B, ENSG00000228293, PTPRA,
MRPS26, ENSG00000274949, RNF24, AL356414.1, LINC00658, LOC124904863, SHLD1, SNAP25, SNAP25-AS1, KIF16B, DZANK1, POLR3F, RPL24P2, ABHD12, GINS1, NANP, ZNF337-AS1, DEFB116, MCTS2, FOXS1, ASXL1, SNTA1, PXMP4, AHCY, DYNLRB1,
NCOA6, AL356652.1, GDF5, CEP250, ROMO1, NFS1, SCAND1, AL035420.1, NORAD, AAR2, RBL1, AL136172.1, SRC, BLCAP, CTNNBL1, SNHG17, ACTR5, TOP1, PLCG1, PLCG1-AS1, L3MBTL1, FITM2, YWHAB, AL008725.1, PABPC1L,
STK4, STK4-DT, ENSG00000233352, SYS1, SYS1-DBNDD2, PIGT, TP53RK, ENSG00000271784, ARFGEF2, SNAP23P1, CSE1L, CSE1L-DT, DDX27, KCNB1, SLC9A8, SNAI1, RN7SL672P, DPM1, MOCS3, AL157414.1, RAE1, RBM38, ATP5F1E, ENSG00000289837, PPP1R3D,
FAM217B, SS18L1, ENSG00000130703, ADRM1, SLCO4A1, OGFR, BIRC7, NKAIN4, ARFGAP1, PPDPF, GMEB2, MHENCR, STMN3, ENSG00000273154, SAMSN1-AS1, NRIP1, MRPL39, RWDD2B, ENSG00000156273, SOD1, ENSG00000234509, IFNAR1, ENSG00000289238, ENSG00000237945, AP001432.1,
PSMG1, BRWD1, ENSG00000255568, NDUFV3, PKNOX1, HSF2BP, RRP1B, AATBC, KRTAP10-4, SUMO3, ITGB2, SLX9, LINC01547, AJ011931.2, LSS, MCM3AP-AS1, CECR2, TRMT2A, RANBP1, ZNF70, CHCHD10, SMARCB1, MIF, KIAA1671, MYO18B,
TFIP11, TFIP11-DT, Z99774.1, MIATNB, ENSG00000275942, ENSG00000276991, CCDC117, XBP1, Z93930.2, RHBDD3, EWSR1, AP1B1, ENSG00000290778, NIPSNAP1, MTMR3, CASTOR1, DUSP18, PATZ1, ENSG00000213888, DRG1, SFI1, PRR14L, YWHAH, CPSF1P1, MCM5,
RASD2, MIR658, EIF3L, POLR2F-AS1, TOMM22, ENSG00000228274, SUN2, RPL3, SNORD43, ENSG00000261202, SGSM3, ST13, XPNPEP3, RBX1, EP300-AS1, L3MBTL2, DESI1, XRCC6, RRP7A, PACSIN2, TTLL1, MCAT, TTLL12, SAMM50, ATXN10,
ENSG00000197182, TTC38, LINC00898, EPIC1, MIR3667HG, TUBGCP6, ENSG00000288871, MAPK12, ARSA, ENSG00000289244, RPL23AP82, RABL2B, SETMAR, AC037193.1, SETD5, THUMPD3-AS1, ENSG00000180385, VHL, ENSG00000223398, XPC, LSM3, SLC6A6, CAPN7, COL6A4P1, HACL1,
BTD, RAB5A, EFHB, SGO1, ENSG00000231304, ENSG00000236380, NGLY1, UBP1, PDCD6IP, PDCD6IP-DT, PLCD1, WDR48, SCN11A, CSRNP1, AC092053.2, RPSA, AC099332.1, ENSG00000223797, RPL14, SS18L2, SEC22C, ENSG00000289558, ZBTB47, ENSG00000230084, SNRK,
KIAA1143, KIF15, LIMD1, PTPN23, PTPN23-DT, DHX30, ENSG00000164053, AC134772.1, PFKFB4, ARIH2, ARIH2OS, WDR6, NDUFAF3, MIR191, IMPDH2, AC137630.3, QARS1, CCDC71, RHOA, TCTA, ENSG00000290318, APEH, RNF123, MST1, INKA1,
RBM6, SLC38A3, GNAI2, MANF, ENSG00000288988, TEX264, LOC124906237, ENSG00000272762, RPL29, PHF7, BAP1, GLT8D1, NEK4, DCP1A, CCDC66, AC097358.2, DENND6A, DENND6A-DT, THOC7, LRIG1, TMF1, LINC00870, ARL6, CPOX, TOMM70,
LNP1, TRMT10C, NFKBIZ, BBX, C3orf52, AC108693.2, ENSG00000243276, B4GALT4, PARP9, DTX3L, ZNF148, ENSG00000289324, CHCHD6, PLXNA1, MIR6825, PODXL2, ENSG00000285600, SEC61A1, RPN1, LINC02014, NUDT16L2P, NUDT16-DT, CDV3, MSL2, NCK1,
NCK1-DT, ARMC8, MRAS, NMNAT3, RNF7, ENSG00000285558, TFDP2, ATR, PCOLCE2, CHST2, DIPK2A, HLTF, HLTF-AS1, HPS3, SELENOT, SLC33A1, ENSG00000284952, LOC105374174, SEC62, FHL1P1, PHC3, RPL22L1, FNDC3B, ENSG00000237978, ZNF639,
USP13, AC083801.2, YEATS2, ABCF3, POLR2H, TMEM41A, TMEM41A-DT, TRA2B, DNAJB11, TBCCD1, MCF2L2P1, ENSG00000289971, RPL39L, BCL6, ENSG00000289331, ENSG00000290021, LOC102724877, ENSG00000214145, TMEM44, ENSG00000229334, LSG1, RNF168, PAK2, RUBCN, PIGG,
ZNF721, ATP5ME, MYL5, SLC26A1, LETM1, POLN, HAUS3, ENSG00000290263, ZFYVE28, FAM193A, TNIP2, STX18, STX18-AS1, MRFAP1L1, BLOC1S4, WDR1, ENSG00000289865, NCAPG, DCAF16, DHX15, ANAPC4, ENSG00000261761, RFC1, UGDH, UGDH-AS1,
TEC, DCUN1D4, SRD5A3, ENSG00000288695, TMEM165, SRD5A3-AS1, CLOCK, ENSG00000272969, CEP135, EXOC1-AS1, AASDH, ENSG00000269921, REST, POLR2B, NOA1, CENPC, ANKRD17-DT, CXCL2, ENSG00000289241, RCHY1, THAP6, CCNI, ENSG00000289496, ENSG00000289379, BMP2K,
BMP2K-DT, CFAP299, ENSG00000284516, SEC31A, ABRAXAS1, ENSG00000250546, KLHL8, ABCG2, HERC5, METAP1, PPP3CA, PPP3CA-DT, ENSG00000246560, SLC9B1, ENSG00000288913, ZGRF1, LARP7, ANK2, CAMK2D, UGT8, ARLN, CCNA2, INTU, MFSD8, ABHD18,
SCLT1, C4orf33, SLC7A11, RAB33B, RAB33B-AS1, ENSG00000145391, MGST2, MAML3, ELMOD2, NOAZFP, GAB1, MIR7849, GATB, ARFIP1, TIGD4, MND1, TMEM131L, DDX60L, HPF1, HMGB2, ENSG00000288728, SAP30, FBXO8, CEP44, AC116616.1,
SPCS3, SPCS3-AS1, ENSG00000289149, NEIL3, AGA, IRF2, IRF2-DT, AC099343.4, ACSL1, CFAP97, CYP4V2, FLJ38576, ENSG00000248925, PDCD6, PDCD6-AHRR, CEP72, ENSG00000249650, CLPTM1L, ENSG00000286388, ENSG00000279908, TENT4A, ENSG00000248693, GUSBP1, MTMR12, RAD1,
BRIX1, TTC33, PAIP1, NNT, ENSG00000248092, ENSG00000249069, MCIDAS, MTREX, DHX29, SETD9, AC008937.1, ZSWIM6, ENSG00000288936, TRIM23, TRAPPC13, SHLD3, SREK1, AC025442.1, SLC30A5, CCNB1, AC010273.2, KGD4, PTCD2, FCHO2, ENSG00000272081,
ENC1, NSA2, GFM2, ANKRD31, HMGCR, AC008897.2, IQGAP2, AGGF1, ENSG00000285000, TBCA, ZCCHC9, CKMT2-AS1, SSBP2, XRCC4, TMEM167A, MEF2C, MEF2C-AS1, AC123595.1, AC123595.2, ARB2A, ARB2A-DT, SLF1, KIAA0825, AC025766.1, ARSK,
SKIC3, AC009126.1, CHD1, LOC100289230, GIN1, PPIP5K2, ENSG00000251026, PJA2, SRP19, FEM1C, TMED7, TMED7-TICAM2, CSNK1G3, ENSG00000288766, PRRC1, SLC22A4, IRF1, RAD50, AFF4, AFF4-DT, ZCCHC10, ENSG00000287054, C5orf15, JADE2, SEC24A,
SAR1B, DDX46, PITX1, VTRNA2-1, Vault-3, FAM13B, ENSG00000246323, CDC25C, ETF1, ENSG00000289155, CTNNA1, CTNNA1-AS1, PURA, LOC124900193, ANKHD1-DT, TMCO6, VTRNA1-1, ENSG00000292256, VTRNA1-3, NR3C1, YIPF5, KCTD16, PRELID2, FBXO38, ENSG00000247199,
SLC26A2, IRGM, ZNF300, TNIP1, ANXA6, AC008641.1, CLMAT3, GLRA1, FAXDC2, MAT2B, PANK3, KCNIP1, KCNIP1-AS1, BOD1, LINC01485, CEP192P1, AC139493.2, FAF2, UIMC1, FGFR4, RAB24, PRELID1, DBN1, ENSG00000279821, DDX41,
FAM193B, ENSG00000272459, B4GALT7, NHP2, ENSG00000289726, ZNF354B, RUFY1, HMGB3P22, MAML1, MGAT4B, MRNIP, MRNIP-DT, RNF130, ZFP62, TRIM7, ENSG00000250900, EXOC2, ENSG00000271727, SERPINB1, RIPK1, ENSG00000272277, BPHL, PRP4K, AL138831.1, ECI2,
AL136309.4, ECI2-DT, FARS2, LYRM4, ENSG00000279368, SSR1, TMEM14C, TMEM14B, TMEM14B-DT, ENSG00000272162, SIRT5, RANBP9, ENSG00000285639, AL353152.2, JARID2, ENSG00000271888, E2F3, GMNN, H4C8, H3C9P, BTN3A1, H4C12, TRIM27, PRR3, GNL1,
ABCF1, ENSG00000290047, FLOT1, ENSG00000272273, VARS2, TCF19, CCHCR1, HCG27, AL662844.4, DDX39B, DDX39B-AS1, APOM, BAG6, NEU1, WHR1, DXO, ATF6B, RNF5, AGPAT1, TAP2, ENSG00000250264, PSMB9, DAXX, KIFC1, CUTA,
SYNGAP1, UQCC2, LEMD2, TAF11, ANKS1A, ZNF76, FKBP5, PPIL1, TOMM6, USP49, BYSL, MED20, ENSG00000288721, CCND3, RPL7L1, RRP36, CUL9, TTBK1, ZNF318, ENSG00000287055, YIPF3, POLR1C, VEGFA, AL136131.3, TMEM63B,
MRPL14, HSP90AB1, SLC35B2, NFKBIE, DRC5, SUPT3H, EFHC1, ELOVL5, AL034374.1, ZNF451, PRIM2, PTP4A1, AL135905.1, LOC128125822, ENSG00000237643, KCNQ5, ENSG00000285844, MTO1, EEF1A1, CDC50A, TMEM30A-DT, SENP6, HMGN3-AS1, BCKDHB, CEP162,
SNX14, SNORD50B, SNHG5, ORC3, RARS2, AKIRIN2, ENSG00000234426, LIN28B, MTRES1, BEND3, ENSG00000272476, AFG1L, ARMC2, ZBTB24, ZBTB24-DT, CDK19, MARCKS, KPNA5, FAM184A, HSF2, NCOA7, TRMT11, RNF146, STX7, RPS12,
TNFAIP3, ENSG00000237499, SF3B5, ZC3H12D, PPIL4, LATS1, LOC645967, RAET1K, ZBTB2, FBXO5, AL080276.2, ARID1B, TMEM181, AL627422.2, WTAP, ACAT2, SOD2-OT1, MRPL18, TCP1, LOC124901457, RNASET2, ENSG00000249141, WDR27, C6orf120, ENSG00000285733,
PHF10, AL354892.1, AL354892.2, TBP, AL031259.1, LOC105375118, GPR146, RNF216P1, ZNF890P, AC092171.4, ENSG00000235944, ENSG00000291099, CYTH3, FAM220A, SMIM10L3, ZNF12, ENSG00000290835, CCZ1B, C1GALT1, RPA3, UMAD1, ENSG00000283549, ICA1, ENSG00000229970, ENSG00000244239,
COXFA4, AC007029.1, PHF14, SCIN, ARL4A, ENSG00000271253, SP4, ENSG00000290069, ENSG00000105889, MALSU1, CCDC126, OSBPL3, CYCS, ENSG00000286507, MTURN, KBTBD2, RP9P, SEPTIN7, SEPTIN7-DT, EEPD1, TRG-AS1, ENSG00000233854, ENSG00000226220, YKT6, DDX56,
CCM2, FASTKD4, SUMF2, CHCHD2, GUSB, RABGEF1P1, ENSG00000289015, SBDS, SBDSP1, BAZ1B, GTF2IRD1, PMS2P2, STAG3L1, HIP1, TMEM120A, HSPB1, CCDC146, ENSG00000214439, ENSG00000291121, TMEM243, STEAP1, CFAP69, ENSG00000289836, CYP51A1, CYP51A1-AS1,
FAM133B, BET1, TECPR1, TAF6, CNPY4, LAMTOR4, ENSG00000288976, PMS2P1, ENSG00000272752, ENSG00000290682, ZCWPW1, MEPCE, PPP1R35, PPP1R35-AS1, AC092849.2, GNB2, POP7, TRIP6, MIR6875, SRRT, ACHE, TRIM56, SERPINE1, ALKBH4, LRWD1,
MIR5090, RINT1, NAMPT, NAMPT-AS1, CBLL1, CBLL1-AS1, PNPLA8, DNAJB9, THAP5, IFRD1, LOC128031837, ENSG00000288640, TMEM168, SMIM30, ENSG00000289630, MET, ST7-OT4, ING3, FAM3C, HILPDA, HILPDA-AS1, ENSG00000273184, CCDC136, AHCYL2, KLHDC10,
CNOT4, UBN2, LUC7L2, FMC1, FMC1-LUC7L2, AC083880.1, TBXAS1, HIPK2, SSBP1, WEE2-AS1, CNTNAP2, ZNF398, ENSG00000288997, ATP6V0E2, ATP6V0E2-AS1, REPIN1, GIMAP2, ENSG00000289052, AGAP3, LINC01003, LOC124900247, CNPY1, AC009403.3, RBM33, RBM33-DT,
AC009403.2, LMBR1, NOM1, MNX1, ENSG00000243479, UBE3C, DNAJB6, LOC105375610, ESYT2, ZNF596, AC004908.2, AGPAT5, ENSG00000249898, FAM86B3P, ENSG00000291048, PPP1R3B, C8orf74, ENSG00000269954, FDFT1, AC069185.1, ASAH1, ENSG00000245281, INTS10, SLC39A14, PPP3CC,
C8orf58, TNFRSF10B, TNFRSF10B-AS1, TNFRSF10A, TNFRSF10A-DT, CHMP7, SLC25A37, KCTD9, CDCA2, LEPROTL1, ENSG00000289334, GTF2E2, GSR, ENSG00000233170, RAB11FIP1, BAG4, LSM1, TACC1, ADAM3A, ENSG00000254067, ASNSP1, UBE2V2, RPS20, SNORD54, ENSG00000253603,
BPNT2, RAB2A, ASPH, MIR4470, SGK3, ENSG00000245910, RDH10, RPL7, RDH10-AS1, STAU2, TMEM70, JPH1, GDAP1, MRPS28, IMPA1, SNX16, LINC02235, CA13, ENSG00000258256, NBN, CALB1, TMEM67, PLEKHF2, CFAP418, CFAP418-AS1,
LAPTM4B, POLR2K, YWHAZ, SLEAR, ENSG00000253633, CTHRC1, LRP12, OXR1, ENSG00000253582, NUDCD1, ENY2, EBAG9, EBAG9UORF, TAF2, AP005717.2, DSCC1, DEPTOR, ENSG00000245330, AC068228.3, SACK1A, ENSG00000253258, ZHX1, NTAQ1, RNF139, RNF139-DT,
MYC, PHF20L1, NDRG1, TRAPPC9, AGO2, ENSG00000280303, PTP4A3, LY6E, ENSG00000247317, ENSG00000272172, TOP1MT, ZNF623, MAPK15, AC105219.2, PUF60, ENSG00000287222, GPAA1, FBXL6, SLC52A2, CPSF1, AC233992.3, VPS28, ZFTRAF1, TMEM276-ZFTRAF1, TMEM276,
KIFC2, ARHGAP39, ZNF34, SMARCA2, RFX3, ENSG00000232104, ENSG00000288963, PLPP6, JAK2, NFIB, CCDC171, RPS6, IFT74, IFT74-AS1, C9orf72, TZMP1, B4GALT1-AS1, B4GALT1, UBE2R2, UBAP1, ENSG00000232983, SIGMAR1, GALT, ENSG00000258728, VCP,
STOML2, CREB3, TLN1, MIR6853, TMEM8B, HINT2, GRHPR, TOMM5, ENSG00000256966, EXOSC3, SLC25A51, RNU7-124P, ENSG00000237846, ENSG00000284116, LOC107984035, TRPM3, ZFAND5, ENSG00000288865, VPS13A, VPS13A-AS1, PSAT1, AGTPBP1, LINC02843, CKS2, IPPK,
BICD2, SLC71A2, PTCH1, AL133477.2, SLC71A3P, TEX10, MSANTD3, ZNF189, MRPL50, RNF20, PGAP4, SLC44A1, FSD1L, TMEM38B, RAD23B, DNAJC25, DNAJC25-GNG10, LRRC37A5P, UGCG, SNX30, SNX30-DT, ZNF883, ENSG00000291094, FKBP15, SLC31A1,
POLE3, C9orf43, WHRN, ATP6V1G1, CDK5RAP2, C5, CNTRL, LHX6, RABGAP1, ENSG00000286718, HSPA5, HSPA5-DT, AL161731.1, LRSAM1, RPL12, ST6GALNAC4, NAIF1, SLC25A25, CERCAM, GLE1, VTI1BP4, ZER1, DOLPP1, AL592211.2, CRAT,
PTPA, AL161785.2, ENSG00000236146, LOC124900275, C9orf78, USP20, ENSG00000289933, TTF1, BARHL1, AK8, SPACA9, SURF4, STKLD1, CACFD1, MYMK, BRD3OS, BRD3, WDR5, ENSG00000273249, RNU6ATAC, QSOX2, CCDC187, PMPCA, ENTR1, AGPAT2,
ENSG00000288873, TRAF2, MIR4479, FBXW5, C8G, SAPCD2, DPP7, RNF224, MRPL41, MSL3, ENSG00000282840, PRPS2, REPS2, PHKA2, ENSG00000286724, EIF1AX, RPS6KA3, MBTPS2, SMS, CXorf58, APOO, POLA1, PRRG1, ENSG00000250349, XK,
RPGR, BCOR, MED14, ENSG00000234636, ZNF674-AS1, ZNF674, CDK16, ZNF41, ENSG00000196741, ZNF81, TBC1D25, WDR13, SUV39H1, OTUD5, ENSG00000288908, TFE3, GPKOW, ENSG00000289245, PLP2, CCDC22, KANTR, AL591212.1, SMC1A, RIBC1, HSD17B10,
HUWE1, MAGED2, VCF2, USP51, ENSG00000288739, SPIN3, SPIN2B, AL022157.1, LINC01278, LAS1L, MIR223, IGBP1, KIF4A, PDZD11, SNX12, NONO, TAF1, CITED1, UPRT, PBDC1, BRWD3, LOC124905202, CSTF2, CENPI, RNU6-934P,
TIMM8A, BTK, RPL36A, RPL36A-HNRNPH2, ARMCX6, ARMCX5, ARMCX5-GPRASP2, GPRASP3, PSMD10, ATG4A, ALG13, LINC01285, SLC25A5, SLC25A5-AS1, RPL39, LOC107985694, ZBTB33, MCTS1, XIAP, OCRL, ZDHHC9, ENOX2, STK26, LINC00629, CT45A10,
SAGE1, ENSG00000291054, MTMR1, VMA21, AF274853.1, PASD1, ENSG00000063587, TREX2, HAUS7, FLNA, EMD, DNASE1L1, IKBKG, GAB3, VAMP7, ENSG00000272438, AL645608.2, AL645608.4, AGRN, ENSG00000217801, RNF223, TNFRSF4, SDF4, B3GALT6, SCNN1D,
MRPL20-AS1, CDK11B, FO704657.1, SLC35E2B, CDK11A, ENSG00000227775, GNB1-DT, CALML6, PRKCZ, PRKCZ-DT, AL139246.1, AL139246.4, PANK4, TNFRSF14, AL590438.1, ENSG00000287828, SMIM1, CEP104, DFFB, LINC02780, RNF207, ENSG00000226944, ICMT, ICMT-DT, GPR153,
ESPN, AL031848.1, ZBTB48, THAP3, ENSG00000228750, VAMP3, H6PD, LINC02606, SLC25A33, LZIC, NMNAT1, AL357140.2, ENSG00000215785, TARDBP, FBXO6, C1orf167, KIAA2013, MFN2, AL096840.2, AC254633.1, KAZN, TMEM51, TMEM51-AS1, DNAJC16, AGMAT,
ZBTB17, AL451042.1, ENSG00000291077, CROCCP3, ENSG00000186301, CROCCP2, ATP13A2, ENSG00000288636, SDHB, RCC2, ENSG00000290096, ENSG00000240490, TMCO4, PLA2G2F, KIF17, HP1BP3, ENSG00000187952, ENSG00000227001, LINC02596, HSPG2, ENSG00000283234, ENSG00000285959, CDC42, ENSG00000285752, LUZP1,
ENSG00000289014, HNRNPR, TCEA3, ID3, LOC107984928, PITHD1, ELOA-AS1, HMGCL, RCAN3, RSRP1, AL031432.3, ENSG00000261349, MTFR1L, AL020996.1, PAQR7, GPATCH3, NR0B2, TRNP1, SYTL1, MAP3K6, AHDC1, FGR, RPA2, XKR8, AL512288.1,
ENSG00000228589, PTAFR, ENSG00000270605, RCC1, ENSG00000279443, TRNAU1AP, TAF12, ENSG00000229388, ENSG00000289291, AL357500.1, SRSF4, PTPRU, AL137857.1, LOC400748, FABP3, ENSG00000284543, AL354919.2, KPNA6, TXLNA, IQCC, ENSG00000224066, EIF3I, TMEM234, HDAC1, AL109945.1,
NHSL3, RNF19B, TRIM62, ZNF362, AL513327.1, PHC2, ENSG00000233246, ZSCAN20, RNA5SP42, DLGAP3, SFPQ, ZMYM4, PSMB2, CLSPN, COL8A2, MAP7D1, MNMIP1, STK40, AL353604.1, MIR6732, MANEAL, MIR3659, MACF1, SNORA55, PPIE,
BMP8B-AS1, TRIT1, ZMPSTE24, ENSG00000259943, SMAP2, GTF2F2P2, ENSG00000287743, NFYC, ENSG00000272145, HIVEP3, RPS15AP8, ZMYND12, PPCS, CCDC30, CLDN19, P3H1, C1orf50, ENSG00000283580, ATP6V0CP4, AC099795.1, KDM4A, ENSG00000284989, ST3GAL3, ENSG00000236200, SLC6A9,
ERI3, TMEM53, ARMH1, RNU5D-1, KIF2C, TOE1, MUTYH, MMACHC, CCDC163, PIK3R3, LRRC41, UQCRH, NSUN4, ENSG00000291138, EFCAB14, LINC00853, ENSG00000225506, TAL1, STIL, CMPK1, ENSG00000215887, OSBPL9, TXNDC12, ZFYVE9, ORC1,
PRPF38A, TUT4, EEF1GP7, ZYG11A, ECHDC2, IFT25, LRRC42, MRPL37, CYB5R5, PARS2, DHCR24, ENSG00000233203, AC096536.2, USP24, JUN, LOC101926907, ENSG00000290013, HOOK1, NFIA-AS1, AL162400.2, ENSG00000228056, LINC01359, AK4, LEPR, GNG12-AS1,
DEPDC1, DEPDC1-AS1, LRRC40, PTGER3, ZRANB2, ZRANB2-DT, RABGGTB, PIGK, ENSG00000289212, FUBP1, DNAJB4, AC103591.3, PRKACB, ENSG00000271576, SAMD13, SPATA1, GNG5, ENSG00000224466, SH3GLB1, CLCA4-AS1, LMO4, AL596214.1, ZNF326, ENSG00000228175, TGFBR3,
RPAP2, GLMN, EVI5, DIPK1A, DR1, ENSG00000223745, ENSG00000224093, DNTTIP2, CNN3, ENSG00000235501, ALG14, RWDD3, RWDD3-DT, SLC35A3, AC118553.1, ENSG00000283761, SLC30A7, RNPC3, RNPC3-DT, ENSG00000270976, PRMT6, SLC25A24, AL359258.2, ENSG00000280186, PRPF38B,
ENSG00000290126, AKNAD1, GPSM2, CLCC1, TMEM167B, TMEM167B-DT, SARS1, SORT1, PSMA5, AMIGO1, GNAI3, ENSG00000290117, CSF1, AHCYL1, CEPT1, DRAM2, DDX20, LOC101928718, KCND3-AS1, ST7L, CAPZA1, RSBN1, AL137856.1, HIPK1, HIPK1-AS1,
SIKE1, VANGL1, SLC22A15, ATP1A1, AL136376.1, WARS2, WARS2-AS1, RNVU1-4, SRGAP2C, RUMY2, NBPF15, ENSG00000290121, RNVU1-2A, RNVU1-28, GPHRA, NBPF25P, LIX1L, NOTCH2NLA, PRKAB2, ENSG00000180867, AC242426.2, BCL9, GPHRB, ENSG00000234283, RNVU1-21,
MIR5087, RNVU1-3, NBPF9, ENSG00000274265, ENSG00000289614, ENSG00000286185, NOTCH2NLC, ENSG00000206828, LINC00869, H2BC18, H3C13, H2BC20P, H2AC20, H2BC21, BOLA1, SF3B4, APH1A, C1orf54, TARS2, ADAMTSL4, RN7SL600P, MCL1, LOC107985203, ARNT, CERS2,
AL590133.1, ANXA9, PRUNE1, MINDY1, GABPB2, CDC42SE1, SELENBP1, TUFT1, AL365436.2, SNX27, CELF3, TDRKH, TDRKH-AS1, RORC, THEM4, S100A11, KPLCE, LCE1F, S100A7, S100A16, SNAPIN, ILF2, CRTC2, JTB, JTB-DT,
RAB13, ENSG00000285641, HAX1, ATP8B2, IL6R, KCNN3, PBXIP1, ADAM15, EFNA4, EFNA4-EFNA3, EFNA3, EFNA1, DPM3, GBA1, HCN3, FDPS, DAP3, YY1AP1, GON4L, ARHGEF2-AS2, ARHGEF2-AS1, MEX3A, SLC25A44, MEF2D, NTRK1,
LRRC71, ENSG00000225670, PIGM, PEA15, DCAF8, DCAF8-DT, PEX19, COPA, NCSTN, F11R, LOC124900457, USP21, AL590714.1, APOA2, TOMM40L, FCGR2A, ATF6, ATF6-DT, UAP1, ENSG00000259788, ENSG00000228289, MGST3, ENSG00000224358, UCK2, AL358115.1,
FMO9P, MPZL1, ADCY10, ENSG00000285622, KIFAP3, FMO1, VAMP4, RABGAP1L, RABGAP1L-DT, CACYBP, LOC105371622, SOAT1, AXDND1, ENSG00000229407, CEP350, AL353708.1, QSOX1, ENSG00000270711, RPL18P2, ENSG00000228918, RGS16, NPL, LAMC1, SMG7, SMG7-AS1,
RGL1, ARPC5, NIBAN1, RGS2, RO60, UCHL5, CDC73, ZBTB41, ENSG00000290127, KIF14, TMEM9, LAD1, AC119427.1, TIMM17A, ELF3, UBE2T, ENSG00000228288, AC098934.4, TMEM183A, ATP2B4, ZC3H11A, ZBED6, AL592146.2, GOLT1A, RPL13AP11,
RBBP5, RNU6-418P, RAB29, AC119673.1, SLC41A1, ENSG00000286619, RAB7B, PFKFB2, YOD1, CR1L, CD46P1, CDCA4P3, CD46, AL023754.2, G0S2, TRAF5, SNX25P1, ENSG00000288738, DTL, INTS7, PPP2R5A, LINC02608, PACC1, ATF3, KCTD3,
ENSG00000226693, SLC30A10, BPNT1, MTARC1, ENSG00000227925, TP53BP2, ENSG00000288999, SEPTIN7P13, ENSG00000291068, CNIH4, LBR, LOC102723834, SRP9, LEFTY2, ACBD3, LIN9, ENSG00000278180, JMJD4, SNAP47, PRSS38, GUK1, IBA57-DT, OBSCN-AS1, LOC101927401, RNA5S6,
RNA5S12, RNA5S17, ENSG00000229840, RAB4A, RAB4A-AS1, COG2, AGT, TRIM67, EGLN1, TSNAX, TSNAX-DT, TSNAX-DISC1, ENSG00000287856, DISC1, KCNK1, ENSG00000289305, ENSG00000289057, AL160408.2, IRF2BP2, LINC01132, LNCATV, LINC01348, TOMM20, GNG4, LYST,
AL139161.1, ENSG00000235371, LGALS8, LGALS8-AS1, CHRM3-AS2, RPL36P6, FH, OPN3, CHML, AL133390.1, SDCCAG8, ADSS2, DESI2, SMYD3, LINC01743, ENSG00000252011, ZNF670, LINC02897, ZNF496, ZNF496-DT, ENSG00000289728, GCSAML, ENSG00000226191, ENSG00000289367, ADARB2-AS1,
ENSG00000234556, PITRM1, AL451164.1, KLF6, ENSG00000288755, ENSG00000291045, FBH1, ANKRD16, IL15RA, PRKCQ, ENSG00000278982, KIN, ATP5F1C, TAF3, LOC124902542, ECHDC3, FAM107B, MEIG1, PPIAP30, MINDY3, PTER, TRDMT1, RN7SKP37, BMI1, ARHGAP21,
PRTFDC1, AL512598.1, ENSG00000285859, MASTL, YME1L1, SVIL-AS1, LOC105376473, ENSG00000241621, ENSG00000272381, ENSG00000228816, ITGB1, ITGB1-DT, CUL2, CCNY, ENSG00000271335, FZD8, ZNF248, ENSG00000236514, ZNF37A, ENSG00000283930, ENSG00000227264, ENSG00000290458, CSGALNACT2, CSGALNACT2-DT, ZNF22-AS1,
ZNF22, ZFAND4, NCOA4, FAM170B-AS1, ASAH2B, AL589794.2, PCDH15, BICC1, LINC00845, ARID5B, ADO, NRBF2, JMJD1C, JMJD1C-AS1, HERC4, HNRNPH3, PBLD, RUFY2, SLC25A16, KIFBP, TACR2, AIFM2, TYSND1, ENSG00000230661, CDH23

Transcription factor: MNT (MAX network transcriptional repressor)
